# nucleoid

Organism: Homo sapiens
Source: Harmonizome dataset GO Cellular Component Annotations 2015
Set type: cellular component

The region of a virus, bacterial cell, mitochondrion or chloroplast to which the nucleic acid is confined. (Gene Ontology, GO_0009295)

Genes (42):
TFB2M, SOD2, TERT, TOP1MT, VDAC2, SUPV3L1, VDAC1, MTERF1, ACADVL, HADHA, POLG, HADHB, LRPPRC, POLG2, HSPA9, MTERF2, DHX30, SLC25A5, TEFM, CLPX, SSBP1, CPS1, ATP5F1B, LRRC59, DBT,
SHMT2, TFB1M, TOP2A, TFAM, ATAD3A, POLDIP2, LONP1, GRSF1, MPG, TOP2B, TUFM, POLRMT, DNA2, UQCC2, TWNK, DDX28, TRMT10C

Link: http://amigo.geneontology.org/amigo/term/GO:0009295
